Organism: Homo sapiens
Source: Harmonizome dataset GO Molecular Function Annotations 2015
Set type: molecular function

Genes (12):
DLG4, ARRB2, GNAS, PALM, GNA13, PPP1R1B, ATP1A3, NHERF1, DRD3, PTPN11, CLIC6, GNA12

Set: dopamine receptor binding
Interacting selectively and non-covalently with a dopamine receptor. (Gene Ontology, GO_0050780)
Link: http://amigo.geneontology.org/amigo/term/GO:0050780
